Disease: autoimmune hemolytic anemia
Species: Mus musculus
Database: Rat Genome Database disease ontology annotations
Description: A hemolytic anemia that is characterized by deficient red blood cells caused by auto-antibodies.
Identifier: DOID:718
Synonyms: acquired autoimmune hemolytic anemia; acquired idiopathic hemolytic anemia; AIHA; autoimmune haemolytic anaemia; autoimmune hemolytic anaemia; cold agglutinin Disease
Parent terms: is a autoimmune disease of blood; is a hemolytic anemia; is a primary immunodeficiency disease
Child terms with annotated genes: Evans' syndrome (1)
Evidence codes: IAGP association of genotype and phenotype; IDA direct assay; IMP mutant phenotype; ISO sequence orthology

Genes annotated directly (18):
- Acp5 (acid phosphatase 5, tartrate resistant): ISO from ClinVar PMID:21217752
- Aire (autoimmune regulator): ISO from ClinVar PMID:25741868
- Ap3b1 (adaptor-related protein complex 3, beta 1 subunit): ISO from ClinVar PMID:25741868
- Cd36 (CD36 molecule): ISO from ClinVar PMID:16493488
- Ctla4 (cytotoxic T-lymphocyte-associated protein 4): ISO from ClinVar PMID:25741868 | susceptibility, ISO PMID:12555221
- Diaph1 (diaphanous related formin 1): ISO from ClinVar
- Dnase1l3 (deoxyribonuclease 1-like 3): ISO from ClinVar PMID:25741868
- Dock8 (dedicator of cytokinesis 8): ISO from ClinVar PMID:25741868
- Fcgr3 (Fc receptor, IgG, low affinity III): IMP PMID:18209093; IMP PMID:9834201
- Gpi1 (glucose-6-phosphate isomerase 1): ISO from ClinVar PMID:25741868
- Il10 (interleukin 10): treatment, IMP PMID:12093879
- Lrba (LPS-responsive beige-like anchor): ISO from ClinVar PMID:16199547
- Nfkb1 (nuclear factor of kappa light polypeptide gene enhancer in B cells 1, p105): ISO from ClinVar PMID:25741868
- Nhej1 (non-homologous end joining factor 1): ISO from ClinVar PMID:28492532
- Slc14a1 (solute carrier family 14 (urea transporter), member 1): ISO from CTD PMID:6427987
- Slc4a1 (solute carrier family 4 (anion exchanger), member 1): IDA PMID:8325343
- Tbce (tubulin-specific chaperone E): ISO from ClinVar PMID:16199547
- Tslp (thymic stromal lymphopoietin): IAGP from MouseDO

Further genes annotated to more specific terms (1):
- Tpp2 (tripeptidyl peptidase II)
